Bone marrow_CT2_myelocyte
Homo sapiens, Harmonizome dataset HuBMAP ASCT+B Augmented with RNA-seq Coexpression

Set type: cell type
Association: gene-cell type associations from curated genetic association studies
Measurement: association by various assays and literature curation

Genes (9):
LCN2 ANPEP FUT4 CEACAM8 STOM CD24 LTF SPN CAMP
